Organism: Escherichia coli K-12
Source: Gene Ontology annotations
Aspect: biological process
Evidence codes: EXP inferred from experiment; IEA electronic annotation; TAS traceable author statement

Genes annotated directly (4):
- recD (exodeoxyribonuclease V subunit RecD): acts upstream of or within, TAS PMID:19052323 | involved in, IEA
- recC (exodeoxyribonuclease V subunit RecC): acts upstream of or within, TAS PMID:19052323 | involved in, IEA
- recB (exodeoxyribonuclease V subunit RecB): acts upstream of or within, TAS PMID:19052323 | involved in, IEA
- recN (DNA repair protein RecN): acts upstream of or within, EXP PMID:15948952

GO term: double-strand break repair via homologous recombination
The error-free repair of a double-strand break in DNA in which the broken DNA molecule is repaired using homologous sequences. A strand in the broken DNA searches for a homologous region in an intact chromosome to serve as the template for DNA synthesis. The restoration of two intact DNA molecules results in the exchange, reciprocal or nonreciprocal, of genetic material between the intact DNA molecule and the broken DNA molecule.
Identifier: GO:0000724
Synonyms: HDR; homologous recombinational repair; homology-directed repair; HRR; Rad51-dependent recombinational repair; Rhp51-dependent recombinational repair
Parent terms: is a recombinational repair; is a double-strand break repair
